PDPK2P (Homo sapiens): relations recorded in curated interaction databases

PDPK2P interacts with PDPK1 (IntAct/BioGRID) [PMID 31980649, 32707033]; PRKN (BioGRID) [PMID 35256949]; TRIM67 (BioGRID) [PMID 36215168].